Organism: Mus musculus
Source: miEAA, GO Annotations indirect mature

microRNAs (29):
- mmu-miR-129-1-3p
- mmu-miR-129-2-3p
- mmu-miR-149-5p
- mmu-miR-150-5p
- mmu-miR-1896
- mmu-miR-1971
- mmu-miR-1981-5p
- mmu-miR-1b-5p
- mmu-miR-24-3p
- mmu-miR-297b-3p
- mmu-miR-3064-5p
- mmu-miR-3083-5p
- mmu-miR-3085-3p
- mmu-miR-3094-5p
- mmu-miR-3110-5p
- mmu-miR-324-3p
- mmu-miR-340-5p
- mmu-miR-3473b
- mmu-miR-466a-3p
- mmu-miR-466b-3p
- mmu-miR-466c-3p
- mmu-miR-466d-3p
- mmu-miR-466e-3p
- mmu-miR-466f-3p
- mmu-miR-466p-3p
- mmu-miR-467f
- mmu-miR-467g
- mmu-miR-5125
- mmu-miR-5127

microRNA set: cellular response to hydrostatic pressure (GO:0071464)
